Striatal cell, Striatum
Mus musculus, CellMarker 2.0

Papers: Cell-Type-Specific Gene Expression Profiling in Adult Mouse Brain Reveals Normal and Disease-State Signatures. Cell reports 2019 (PMID 30811995)
Tissue: Striatum
Condition: normal

Marker genes (1):
- Ppp1r1b (protein phosphatase 1, regulatory inhibitor subunit 1B): experiment (PMID 30811995)
